Behavioural And Psychiatric Symptoms Of Dementia
Homo sapiens, Harmonizome dataset DisGeNET Gene-Disease Associations

Link: https://www.disgenet.org/browser/0/1/0/C1868717
Set type: disease
Association: gene-disease associations curated from genetic association studies
Measurement: genetic association by data aggregation from genome-wide association and other genetic association studies

Genes (12):
SLC45A2 ACHE SLC6A4 HTR2A DRD3 AIM2 COMT AURKB SLC6A3 CD2AP APOE CRYBG1
